androstan-3-alpha,17-beta-diol dehydrogenase (NAD+) activity
Xenopus laevis, Gene Ontology annotations

Catalysis of the reaction: NAD+ + androstan-3-alpha,17-beta-diol = 17-beta-hydroxyandrostan-3-one + NADH + H+.

Identifier: GO:0047044
Parent terms: is a steroid dehydrogenase activity, acting on the CH-OH group of donors, NAD or NADP as acceptor
Aspect: molecular function
Evidence codes: IEA electronic annotation

Genes annotated directly (1):
- hsd17b10.L (hydroxysteroid (17-beta) dehydrogenase 10 L homeolog): enables, IEA
